Organism: Homo sapiens
Source: DisGeNET, all sources
Class: Disease or Syndrome

Score 0.3 or more (3):
- ARG1 (arginase 1)
- SHOC2 (SHOC2 leucine rich repeat scaffold protein)
- EIF2AK4 (eukaryotic translation initiation factor 2 alpha kinase 4)

Score below 0.1, mostly text-mined (14):
KRT71, KRT75, CP, DSP, GABPA, NR3C1, NFE2L2, THY1, LPAR6, OVOL2, KRT74, KRT80, DSG4, HEPHL1

Disease: Hair Diseases
UMLS: C0018500
